Phenotype: Hemoptysis
Species: Homo sapiens
Database: Human Phenotype Ontology gene annotations
Description: Coughing up (expectoration) of blood or blood-streaked sputum from the larynx, trachea, bronchi, or lungs.
Identifier: HP:0002105
Synonyms: Coughing up blood; Haemoptysis
Parent terms: is a Abnormal sputum

Genes with this phenotype in their diseases (90):
- ACTA2 (actin alpha 2, smooth muscle): Familial thoracic aortic aneurysm and aortic dissection (ORPHA:91387, occasional)
- ACVRL1 (activin A receptor like type 1): Hereditary hemorrhagic telangiectasia (ORPHA:774, occasional)
- ARPC5 (actin related protein 2/3 complex subunit 5): immunodeficiency 113 with autoimmunity and autoinflammation (OMIM:620565, 1/2)
- BTNL2 (butyrophilin like 2): sarcoidosis, susceptibility to, 2 (OMIM:612387); Sarcoidosis (ORPHA:797, very rare)
- C4A (complement C4A (Chido/Rodgers blood group)): Behçet disease (ORPHA:117, occasional)
- CCR1 (C-C motif chemokine receptor 1): Behçet disease (ORPHA:117, occasional)
- CEACAM3 (CEA cell adhesion molecule 3): Cystic fibrosis (ORPHA:586, very rare)
- CEACAM6 (CEA cell adhesion molecule 6): Cystic fibrosis (ORPHA:586, very rare)
- CFTR (CF transmembrane conductance regulator): Idiopathic bronchiectasis (ORPHA:60033, frequent); Cystic fibrosis (ORPHA:586, very rare); cystic fibrosis (OMIM:219700, 3/21)
- CLCA4 (chloride channel accessory 4): Cystic fibrosis (ORPHA:586, very rare)
- CLEC7A (C-type lectin domain containing 7A): Chronic mucocutaneous candidiasis (ORPHA:1334, occasional)
- COL3A1 (collagen type III alpha 1 chain): autosomal dominant Ehlers-Danlos syndrome, vascular type (OMIM:130050, 6/10); Vascular Ehlers-Danlos syndrome (ORPHA:286, occasional)
- COL5A1 (collagen type V alpha 1 chain): Ehlers-Danlos syndrome, classic type, 1 (OMIM:130000, 1/10)
- COL5A2 (collagen type V alpha 2 chain): Ehlers-Danlos syndrome, classic type, 2 (OMIM:130010, 2/6)
- CTLA4 (cytotoxic T-lymphocyte associated protein 4): Granulomatosis with polyangiitis (ORPHA:900, frequent)
- DCTN4 (dynactin subunit 4): Cystic fibrosis (ORPHA:586, very rare)
- DNASE1L3 (deoxyribonuclease 1L3): Hypocomplementemic urticarial vasculitis (ORPHA:36412, frequent)
- EDNRA (endothelin receptor type A): Cystic fibrosis (ORPHA:586, very rare)
- EFEMP2 (EGF-like fibulin extracellular matrix protein 2): Familial thoracic aortic aneurysm and aortic dissection (ORPHA:91387, occasional)
- EIF2AK4 (eukaryotic translation initiation factor 2 alpha kinase 4): Pulmonary capillary hemangiomatosis (ORPHA:199241, frequent)
- ELN (elastin): Familial thoracic aortic aneurysm and aortic dissection (ORPHA:91387, occasional)
- ENG (endoglin): Hereditary hemorrhagic telangiectasia (ORPHA:774, occasional); telangiectasia, hereditary hemorrhagic, type 1 (OMIM:187300, 1/1)
- ERAP1 (endoplasmic reticulum aminopeptidase 1): Behçet disease (ORPHA:117, occasional)
- F5 (coagulation factor V): Congenital factor V deficiency (ORPHA:326, very rare)
- FAS (Fas cell surface death receptor): Behçet disease (ORPHA:117, occasional)
- FBN1 (fibrillin 1): Familial thoracic aortic aneurysm and aortic dissection (ORPHA:91387, occasional)
- FCGR2A (Fc gamma receptor IIa): cystic fibrosis (OMIM:219700, 3/21)
- FOXE3 (forkhead box E3): Familial thoracic aortic aneurysm and aortic dissection (ORPHA:91387, occasional)
- GCLC (glutamate-cysteine ligase catalytic subunit): Cystic fibrosis (ORPHA:586, very rare)
- GDF2 (growth differentiation factor 2): Hereditary hemorrhagic telangiectasia (ORPHA:774, occasional)
- GIMAP5 (GTPase, IMAP family member 5): portal hypertension, noncirrhotic, 2 (OMIM:619463, 1/9)
- GSTM3 (glutathione S-transferase mu 3): Cystic fibrosis (ORPHA:586, very rare)
- HEY2 (hes related family bHLH transcription factor with YRPW motif 2): Familial thoracic aortic aneurysm and aortic dissection (ORPHA:91387, occasional)
- HFE (homeostatic iron regulator): Cystic fibrosis (ORPHA:586, very rare)
- HLA-B (major histocompatibility complex, class I, B): Takayasu arteritis (ORPHA:3287, occasional); Behçet disease (ORPHA:117, occasional)
- HLA-DPA1 (major histocompatibility complex, class II, DP alpha 1): Granulomatosis with polyangiitis (ORPHA:900, frequent)
- HLA-DPB1 (major histocompatibility complex, class II, DP beta 1): Granulomatosis with polyangiitis (ORPHA:900, frequent)
- HLA-DRB1 (major histocompatibility complex, class II, DR beta 1): Autoimmune pulmonary alveolar proteinosis (ORPHA:747, very rare); sarcoidosis (OMIM:181000); Sarcoidosis (ORPHA:797, very rare)
- HMOX1 (heme oxygenase 1): Cystic fibrosis (ORPHA:586, very rare)
- IFNG (interferon gamma): Tuberous sclerosis complex (ORPHA:805, occasional)
- IFNGR1 (interferon gamma receptor 1): Behçet disease (ORPHA:117, occasional)
- IL10 (interleukin 10): Behçet disease (ORPHA:117, occasional)
- IL12A (interleukin 12A): Behçet disease (ORPHA:117, occasional)
- IL12A-AS1 (IL12A antisense RNA 1): Behçet disease (ORPHA:117, occasional)
- IL12B (interleukin 12B): Takayasu arteritis (ORPHA:3287, occasional)
- IL17F (interleukin 17F): Chronic mucocutaneous candidiasis (ORPHA:1334, occasional)
- IL17RA (interleukin 17 receptor A): Chronic mucocutaneous candidiasis (ORPHA:1334, occasional)
- IL17RC (interleukin 17 receptor C): Chronic mucocutaneous candidiasis (ORPHA:1334, occasional)
- IL23R (interleukin 23 receptor): Behçet disease (ORPHA:117, occasional)
- KCNN4 (potassium calcium-activated channel subfamily N member 4): Cystic fibrosis (ORPHA:586, very rare)
- KLRC4 (killer cell lectin like receptor C4): Behçet disease (ORPHA:117, occasional)
- LOX (lysyl oxidase): Familial thoracic aortic aneurysm and aortic dissection (ORPHA:91387, occasional)
- MAT2A (methionine adenosyltransferase 2A): Familial thoracic aortic aneurysm and aortic dissection (ORPHA:91387, occasional)
- MEFV (MEFV innate immunity regulator, pyrin): Behçet disease (ORPHA:117, occasional)
- MFAP5 (microfibril associated protein 5): Familial thoracic aortic aneurysm and aortic dissection (ORPHA:91387, occasional)
- MIF (macrophage migration inhibitory factor): Cystic fibrosis (ORPHA:586, very rare)
- MLX (MAX dimerization protein MLX): Takayasu arteritis (ORPHA:3287, occasional)
- MYH11 (myosin heavy chain 11): Familial thoracic aortic aneurysm and aortic dissection (ORPHA:91387, occasional)
- MYLK (myosin light chain kinase): Familial thoracic aortic aneurysm and aortic dissection (ORPHA:91387, occasional)
- ODAD1 (outer dynein arm docking complex subunit 1): primary ciliary dyskinesia 20 (OMIM:615067, 5/14)
- PRKG1 (protein kinase cGMP-dependent 1): Familial thoracic aortic aneurysm and aortic dissection (ORPHA:91387, occasional)
- PRTN3 (proteinase 3): Granulomatosis with polyangiitis (ORPHA:900, frequent)
- PTPN22 (protein tyrosine phosphatase non-receptor type 22): Granulomatosis with polyangiitis (ORPHA:900, frequent)
- SCNN1A (sodium channel epithelial 1 subunit alpha): Idiopathic bronchiectasis (ORPHA:60033, frequent)
- SCNN1B (sodium channel epithelial 1 subunit beta): Idiopathic bronchiectasis (ORPHA:60033, frequent)
- SCNN1G (sodium channel epithelial 1 subunit gamma): Idiopathic bronchiectasis (ORPHA:60033, frequent)
- SERPINA1 (serpin family A member 1): alpha 1-antitrypsin deficiency (OMIM:613490, 1/1); Cystic fibrosis (ORPHA:586, very rare)
- SLC11A1 (solute carrier family 11 member 1): Cystic fibrosis (ORPHA:586, very rare)
- SLC26A9 (solute carrier family 26 member 9): Cystic fibrosis (ORPHA:586, very rare)
- SLC34A2 (solute carrier family 34 member 2): Pulmonary alveolar microlithiasis (ORPHA:60025, occasional)
- SLC6A14 (solute carrier family 6 member 14): Cystic fibrosis (ORPHA:586, very rare)
- SLC9A3 (solute carrier family 9 member A3): Cystic fibrosis (ORPHA:586, very rare)
- SMAD2 (SMAD family member 2): Familial thoracic aortic aneurysm and aortic dissection (ORPHA:91387, occasional)
- SMAD3 (SMAD family member 3): Familial thoracic aortic aneurysm and aortic dissection (ORPHA:91387, occasional)
- SMAD4 (SMAD family member 4): Hereditary hemorrhagic telangiectasia (ORPHA:774, occasional); Familial thoracic aortic aneurysm and aortic dissection (ORPHA:91387, occasional)
- SOX17 (SRY-box transcription factor 17): primary pulmonary hypertension 7 (OMIM:621248, 6/21)
- STAT4 (signal transducer and activator of transcription 4): Behçet disease (ORPHA:117, occasional)
- STX1A (syntaxin 1A): Cystic fibrosis (ORPHA:586, very rare)
- TGFB1 (transforming growth factor beta 1): Cystic fibrosis (ORPHA:586, very rare); cystic fibrosis (OMIM:219700, 3/21)
- TGFB2 (transforming growth factor beta 2): Familial thoracic aortic aneurysm and aortic dissection (ORPHA:91387, occasional)
- TGFB3 (transforming growth factor beta 3): Familial thoracic aortic aneurysm and aortic dissection (ORPHA:91387, occasional)
- TGFBR1 (transforming growth factor beta receptor 1): Familial thoracic aortic aneurysm and aortic dissection (ORPHA:91387, occasional)
- TGFBR2 (transforming growth factor beta receptor 2): Familial thoracic aortic aneurysm and aortic dissection (ORPHA:91387, occasional)
- THSD4 (thrombospondin type 1 domain containing 4): Familial thoracic aortic aneurysm and aortic dissection (ORPHA:91387, occasional)
- TLL1 (tolloid like 1): Atrial septal defect, ostium primum type (ORPHA:99106, occasional)
- TLR4 (toll like receptor 4): Behçet disease (ORPHA:117, occasional)
- TRAF3IP2 (TRAF3 interacting protein 2): Chronic mucocutaneous candidiasis (ORPHA:1334, occasional)
- TSC1 (TSC complex subunit 1): Lymphangioleiomyomatosis (ORPHA:538, occasional); Tuberous sclerosis complex (ORPHA:805, occasional)
- TSC2 (TSC complex subunit 2): Lymphangioleiomyomatosis (ORPHA:538, occasional); Tuberous sclerosis complex (ORPHA:805, occasional)
- UBAC2 (UBA domain containing 2): Behçet disease (ORPHA:117, occasional)
